Organism: Homo sapiens
Source: Enrichr library TRRUST Transcription Factors 2019
Set type: curated targets of a transcription factor
Resource: https://www.grnpedia.org/trrust/

Genes (9):
- CTBP2 (C-terminal binding protein 2)
- ABCB1 (ATP binding cassette subfamily B member 1)
- VEGFA (vascular endothelial growth factor A)
- VIM (vimentin)
- MEF2C (myocyte enhancer factor 2C)
- NOX1 (NADPH oxidase 1)
- CDKN1A (cyclin dependent kinase inhibitor 1A)
- HIF1A (hypoxia inducible factor 1 subunit alpha)
- TP53 (tumor protein p53)

Set: HIPK2 human
